Gene set: MP_ABNORMAL_SKIN_TURGOR
Species: Mus musculus
Database: MSigDB 2026.2.Mm, Mammalian Phenotype Ontology
Description: anomaly in the ability of the skin to resist deformation; influential factors include dehydration and age
Exact source: MP:0003652

Members (5):
- Enpp1 (ectonucleotide pyrophosphatase/phosphodiesterase 1)
- Gba1 (glucosylceramidase beta 1)
- Kcnj1 (potassium inwardly-rectifying channel, subfamily J, member 1)
- Rap1gds1 (RAP1, GTP-GDP dissociation stimulator 1)
- Slc12a1 (solute carrier family 12, member 1)
